# cardiac muscle tissue development (GO:0048738)

Organism: Danio rerio
Source: FishEnrichr library GO Biological Process GeneRIF
Set type: genes linked to the term through PubMed papers that mention both

Genes (10):
zbtb16a, isl1a, smyd1a, nkx2.7, nkx2-5, tbx5a, hspb7, vegfaa, wwtr1, dusp6
